CDK9-CCNT1
Homo sapiens, PTMsigDB

Category: kinase substrate sites from in vitro kinase-to-phosphosite screens

Substrates and sites (90):
- PXN (paxillin): S302
- Q9H3K6: T76
- ZC3H18 (zinc finger CCCH-type containing 18): T611
- DUT (deoxyuridine triphosphatase): S88
- ERBIN (erbb2 interacting protein): S660
- TRAP1 (TNF receptor associated protein 1): S515
- DBNL (drebrin like): S232
- SDF4 (stromal cell derived factor 4): S357
- TRIP10 (thyroid hormone receptor interactor 10): T302
- EIF2A (eukaryotic translation initiation factor 2A): S481; T493
- RTN4 (reticulon 4): S7; S15
- SRRT (serrate, RNA effector molecule): S456
- HNRNPK (heterogeneous nuclear ribonucleoprotein K): S260
- L1CAM (L1 cell adhesion molecule): S1239
- CCNT1 (cyclin T1): S577; S564
- SUGT1 (SGT1 assembly cochaperone of MIS12 kinetochore complex): S247
- WNK1 (WNK lysine deficient protein kinase 1): S1014
- YAP1 (Yes1 associated transcriptional regulator): T119
- GIGYF1 (GRB10 interacting GYF protein 1): S148
- TACC2 (transforming acidic coiled-coil containing protein 2): S395
- CAMSAP2 (calmodulin regulated spectrin associated protein family member 2): S1292
- RANBP10 (RAN binding protein 10): S313
- ENO1 (enolase 1): S263
- SLC7A6OS (solute carrier family 7 member 6 opposite strand): S302
- OXSR1 (oxidative stress responsive kinase 1): S355
- MISP (mitotic spindle positioning): S78
- RBM15 (RNA binding motif protein 15): S626
- FADD (Fas associated via death domain): S197
- CNOT12 (CCR4-NOT transcription complex subunit 12): S1385
- DDX20 (DEAD-box helicase 20): T705
- LARP1 (La ribonucleoprotein 1, translational regulator): S554
- PSMF1 (proteasome inhibitor subunit 1): S152; S153
- CCDC86 (coiled-coil domain containing 86): S91
- MEPCE (methylphosphate capping enzyme): S60; S69
- RCN1 (reticulocalbin 1): T76
- DCTPP1 (dCTP pyrophosphatase 1): S85
- SRSF9 (serine and arginine rich splicing factor 9): S211; S216
- ARFGAP1 (ARF GTPase activating protein 1): S345
- LMO7 (LIM domain 7): S345
- PAFAH1B3 (platelet activating factor acetylhydrolase 1b catalytic subunit 3): T12
- GANAB (glucosidase II alpha subunit): S58
- MCM2 (minichromosome maintenance complex component 2): S27
- CDC5L (cell division cycle 5 like): T385; T396
- FOXJ3 (forkhead box J3): S189
- PPFIBP1 (PPFIB scaffold protein 1): S846
- CTSB (cathepsin B): S216
- RPLP2 (ribosomal protein lateral stalk subunit P2): S17
- PABIR2 (PABIR family member 2): S119
- TSSC4 (tumor suppressing subtransferable candidate 4): S79; S82
- NUCLEOLIN (nucleolin multifunctional protein): S563
- TXNRD1 (thioredoxin reductase 1): T413
- HNRNPDL (heterogeneous nuclear ribonucleoprotein D like): S122
- TRAFD1 (TRAF-type zinc finger domain containing 1): S327
- POLR2A (RNA polymerase II subunit A): S1913; S1920; S1878; T1885
- ATF6 (activating transcription factor 6): S104
- TOMM70 (translocase of outer mitochondrial membrane 70): S91
- SEC31A (SEC31 homolog A, COPII component): S188
- MARCKS (myristoylated alanine rich protein kinase C substrate): S26; S27
- PRKAA2 (protein kinase AMP-activated catalytic subunit alpha 2): S173
- NEK9 (NIMA related kinase 9): S29
- TLK1 (tousled like kinase 1): S159
- TTC38 (tetratricopeptide repeat domain 38): S5
- PPP6R3 (protein phosphatase 6 regulatory subunit 3): S772
- AFAP1 (actin filament associated protein 1): S264
- MAPK1IP1L (mitogen-activated protein kinase 1 interacting protein 1 like): S15
- MLF2 (myeloid leukemia factor 2): S238
- ABRAXAS2 (abraxas 2, BRISC complex subunit): S280
- BAG6 (BAG cochaperone 6): S1147
- SNUPN (snurportin 1): S350
- HSP90B1 (heat shock protein 90 beta family member 1): S552
- APC (APC regulator of Wnt signaling pathway): S941
- SRRM2 (serine/arginine repetitive matrix 2): T866
- SIPA1L3 (signal induced proliferation associated 1 like 3): S158
- CDK13 (cyclin dependent kinase 13): S383
- RAVER1 (ribonucleoprotein, PTB binding 1): S14
- DYNC1LI2 (dynein cytoplasmic 1 light intermediate chain 2): S117
- LSR (lipolysis stimulated lipoprotein receptor): S308; T297
- HUWE1 (HECT, UBA and WWE domain containing E3 ubiquitin protein ligase 1): T2889
- CBR1 (carbonyl reductase 1): S56
- PHF3 (PHD finger protein 3): S1614
- GPS1 (G protein pathway suppressor 1): S470
- PFKM (phosphofructokinase, muscle): S636
- RPS3 (ribosomal protein S3): T221
- CBL (Cbl proto-oncogene): S900
- EPRS1 (glutamyl-prolyl-tRNA synthetase 1): S880; S886
- CDK9 (cyclin dependent kinase 9): T479
- PUM2 (pumilio RNA binding family member 2): S26
- SGTA (small glutamine rich tetratricopeptide repeat co-chaperone alpha): T81
- AHNAK (AHNAK nucleoprotein): S93
- HEXIM2 (HEXIM P-TEFb complex subunit 2): S69; T74
